Disease: purpura
Species: Rattus norvegicus
Database: Rat Genome Database disease ontology annotations
Description: Purplish or brownish red discoloration, easily visible through the epidermis, caused by hemorrhage into the tissues. When the size of the discolorization is >2-3 cm it is generally called Ecchymoses (ECCHYMOSIS).
Identifier: DOID:3326
Synonyms: petechiae; purpuras; purpuric disorder
Parent terms: is a blood coagulation disease; is a hemorrhagic disease; is a Skin Manifestations; is a Hemorrhage
Child terms with annotated genes: purpura fulminans (1); IgA vasculitis (17); Thrombocytopenic Purpura (54)
Evidence codes: ISO sequence orthology

Genes annotated directly (12):
- Setd5 (SET domain containing 5): ISO from ClinVar PMID:25741868
- Myrf (myelin regulatory factor): ISO from ClinVar
- Itgb3 (integrin subunit beta 3): ISO from ClinVar PMID:16199547
- Clpb (ClpB family mitochondrial disaggregase): ISO from ClinVar PMID:16199547
- Il13 (interleukin 13): susceptibility, ISO PMID:16166103
- Cd46 (CD46 molecule): ISO from ClinVar
- Cd36 (CD36 molecule): ISO from ClinVar PMID:25741868
- Was (WASP actin nucleation promoting factor): ISO from ClinVar PMID:11167787
- Adamts13 (ADAM metallopeptidase with thrombospondin type 1 motif, 13): ISO from ClinVar PMID:21676167
- Spop (speckle type BTB/POZ protein): ISO from ClinVar PMID:25741868
- Asxl3 (ASXL transcriptional regulator 3): ISO from ClinVar PMID:25741868
- Nhs (NHS actin remodeling regulator): ISO from ClinVar PMID:14564667

Further genes annotated to more specific terms (64):
- Thbd (thrombomodulin)
- Mefv (MEFV innate immunity regulator, pyrin)
- Igf1 (insulin-like growth factor 1)
- Il1rn (interleukin 1 receptor antagonist)
- Alb (albumin)
- Pf4 (platelet factor 4)
- Il1b (interleukin 1 beta)
- Tnfrsf13b (TNF receptor superfamily member 13B)
- Il27 (interleukin 27)
- Ap4m1 (adaptor related protein complex 4 subunit mu 1)
- Vwf (von Willebrand factor)
- Itga2b (integrin subunit alpha 2b)
- Nfkb1 (nuclear factor kappa B subunit 1)
- Lrba (LPS responsive beige-like anchor protein)
- Hmox1 (heme oxygenase 1)
- Il2 (interleukin 2)
- Cd86 (CD86 molecule)
- Mir409 (microRNA 409)
- Dnmt3a (DNA methyltransferase 3 alpha)
- Gstm1 (glutathione S-transferase mu 1)
- Dock8 (dedicator of cytokinesis 8)
- Tgfb1 (transforming growth factor, beta 1)
- Il4 (interleukin 4)
- Fcgr2b (Fc gamma receptor 2B)
- Agt (angiotensinogen)
- RT1-Ba (RT1 class II, locus Ba)
- Gstt1 (glutathione S-transferase theta 1)
- RT1-Db1 (RT1 class II, locus Db1)
- Mir130a (microRNA 130a)
- F3 (coagulation factor III, tissue factor)
- Gp9 (glycoprotein IX (platelet))
- Cd40lg (CD40 ligand)
- Ptpn22 (protein tyrosine phosphatase, non-receptor type 22)
- Ikzf1 (IKAROS family zinc finger 1)
- Il1a (interleukin 1 alpha)
- Fcgr2a (Fc gamma receptor 2A)
- Fcgr3a (Fc gamma receptor 3A)
- Tfpi (tissue factor pathway inhibitor)
- C3 (complement C3)
- Kng2 (kininogen 2)
- Proc (protein C, inactivator of coagulation factors Va and VIIIa)
- Dnmt3b (DNA methyltransferase 3 beta)
- Ace (angiotensin I converting enzyme)
- RT1-Bb (RT1 class II, locus Bb)
- Plat (plasminogen activator, tissue type)
- Cfi (complement factor I)
- Il5 (interleukin 5)
- Il18 (interleukin 18)
- Adamts13<em1Soar>
- Dpyd (dihydropyrimidine dehydrogenase)
- Kng1 (kininogen 1)
- Abcc2 (ATP binding cassette subfamily C member 2)
- Mir3581 (microRNA 3581)
- Cd40 (CD40 molecule)
- Pecam1 (platelet and endothelial cell adhesion molecule 1)
- Il10 (interleukin 10)
- Gp1ba (glycoprotein Ib platelet subunit alpha)
- Pkd1 (polycystin 1, transient receptor potential channel interacting)
- Ccl2 (C-C motif chemokine ligand 2)
- Plau (plasminogen activator, urokinase)
- Socs1 (suppressor of cytokine signaling 1)
- Ap3b1 (adaptor related protein complex 3 subunit beta 1)
- Pon1 (paraoxonase 1)
- Fas (Fas cell surface death receptor)
